impacted
Homo sapiens, Harmonizome dataset GeneRIF Biological Term Annotations

Set type: biological term
Association: gene-biological term associations from literature-supported statements describing functions of genes
Measurement: association by literature curation

Genes (26):
NOTCH1, KIR2DS5, CCL2, MT-ND3, APOE, PON1, TERF1, NPR2, ABCG2, CYP2D6, BRAF, TP53, GUSB, FBXW7, SLC6A1, RPS6KA3, CHEK2, NODAL, YY1AP1, CYP2C19, ADIPOQ, NR5A2, TNF, REG4, SNCA,
COMT
